GO term: slow endocytic recycling
Species: Sus scrofa
Database: Gene Ontology annotations
Description: The directed movement of membrane-bounded vesicles from deep (non-peripheral) compartments endocytic compartments back to the plasma membrane where they are recycled for further rounds of transport.
Identifier: GO:0032458
Parent terms: is a endocytic recycling
Aspect: biological process
Evidence codes: IEA electronic annotation

Genes annotated directly (1):
- MICALL1 (MICAL like 1): involved in, IEA
